Set: comt
Species: Homo sapiens
Database: Harmonizome dataset GeneRIF Biological Term Annotations
Description: catechol-O-methyltransferase. Catechol-O-methyltransferase catalyzes the transfer of a methyl group from S-adenosylmethionine to catecholamines, including the neurotransmitters dopamine, epinephrine, and norepinephrine. This O-methylation results in one of the major degradative pathways of the catecholamine transmitters. In addition to its role in the metabolism of endogenous substances, COMT is important in the metabolism of catechol drugs used in the treatment of hypertension, asthma, and Parkinson disease. COMT is found in two forms in tissues, a soluble form (S-COMT) and a membrane-bound form (MB-COMT). The differences between S-COMT and MB-COMT reside within the N-termini. Several transcript variants are formed through the use of alternative translation initiation sites and promoters. [provided by RefSeq, Sep 2008] (NCBI Entrez Gene Database, 1312)
Set type: biological term
Association: gene-biological term associations from literature-supported statements describing functions of genes
Measurement: association by literature curation

Genes (70):
ABCC3, DDC, MAOA, NRG1, NFKB1, DRD2, ESR1, CAT, GNB3, GRM3, SHBG, DRD5, UGT1A9, MTHFR, TFAP2B, TPH1, RGS4, EGFR, DRD3, PRSS16, DISC1, CNR1, APOE, DTNBP1, POR,
SLC6A4, PRODH, FOS, CHRNA7, ARVCF, HFE, CYP17A1, BDNF, MAOB, MRTFA, DRD1, CYP2D6, SLC6A3, SULT1A1, CYP1B1, PPARG, HTR2C, IL10, GRK5, CYP19A1, TXNRD2, NR3C1, NAT1, DRD4, ERCC2,
TPMT, HTR2A, EP300, DBH, HSD17B1, ANKK1, COMT, GPT, CHRNA3, TPH2, UGT1A1, AKT1, DAOA, CYP1A1, UGT2B7, HTR1A, PNMT, OPRM1, ZNF804A, ADRA2B
